axonemal dynein complex assembly
Macaca mulatta, Gene Ontology annotations

The aggregation, arrangement and bonding together of a set of components to form an axonemal dynein complex, a dynein complex found in eukaryotic cilia and flagella, in which the motor domain heads interact with adjacent microtubules to generate a sliding force which is converted to a bending motion.

Identifier: GO:0070286
Synonyms: dynein arm assembly
Parent terms: is a protein-containing complex assembly; part of axoneme assembly
Child terms with annotated genes: outer dynein arm assembly (16); inner dynein arm assembly (14)
Aspect: biological process
Evidence codes: IBA biological aspect of ancestor; IEA electronic annotation

Genes annotated directly (3):
- DNAAF6 (dynein axonemal assembly factor 6): involved in, IBA; IEA
- DRC2 (dynein regulatory complex subunit 2): involved in, IBA; IEA
- SELENOI (selenoprotein I): involved in, IBA; IEA

Genes annotated directly: involved in, IEA (5):
DNAAF11, DNAI4, DNAAF1, DNAAF19, CCDC39

Genes annotated directly: involved in, IEA; IBA (4):
DAW1, DNAAF2, DNAAF3, TTC12

Further genes annotated to more specific terms (18):
CCDC63, DNAAF4, DNAAF5, DNAH1, DNAH2, DNAH3, DNAH5, DNAH7, DNAH8, DNAI1, DNAI2, DNAI3, DNAL1, DNHD1, LRRC61, ODAD3, ODAD4, ZMYND10
